# Hand-Schuller-Christian disease

Organism: Homo sapiens
Source: Enrichr library Rare Diseases GeneRIF Gene Lists
Set type: genes associated with a disease
Resource: https://www.ncbi.nlm.nih.gov/gene/about-generif

Genes (77):
UNC13B, BRAF, ITGAX, NCR3, TNFSF11, KRAS, FADD, SPN, IL16, CASP8, CD274, HAVCR2, CCR6, PDCD1LG2, IL10, LYVE1, NRAS, PECAM1, JAK2, CCR7, JAG2, GNLY, CEBPA, LIF, CLU,
IFNG, CD163, CGB3, SH2D1A, PRF1, IFNGR1, IL11, TNF, TBX21, ITGAL, CD1A, IL1B, ITPA, RAB27A, SMAD6, UNC13D, KIR2DL4, MAP3K1, FLT3, TP53, IL17A, SPP1, IL1RN, CD207, TNFRSF11B,
PDPN, NOTCH1, DKK1, AFP, GZMB, CSF1, TIMD4, MKI67, CGB5, FLT3LG, CD244, ACTA2, RAB27B, CFLAR, NONO, PTPN6, KITLG, MYO5A, PIK3CA, ARAF, IL4, MAP2K1, POSTN, IL27, PAX5,
ALK, CTSK
